Organism: Homo sapiens
Source: Harmonizome dataset GeneRIF Biological Term Annotations
Set type: biological term
Association: gene-biological term associations from literature-supported statements describing functions of genes
Measurement: association by literature curation

Genes (7):
- ELOB (elongin B)
- ELOC (elongin C)
- RBX1 (ring-box 1)
- CORO7 (coronin 7)
- CUL1 (cullin 1)
- CUL5 (cullin 5)
- APOBEC3G (apolipoprotein B mRNA editing enzyme catalytic subunit 3G)

Set: scflike
